# PMC7693799 F7

Organism: Homo sapiens
Source: Enrichr library PFOCR Pathways 2023
Set type: genes read from a pathway figure of a published paper
Resource: https://pfocr.wikipathways.org/

Genes (19):
- B2M (beta-2-microglobulin)
- CTSS (cathepsin S)
- EGFR (epidermal growth factor receptor)
- IGF1R (insulin like growth factor 1 receptor)
- IL5 (interleukin 5)
- INPPL1 (inositol polyphosphate phosphatase like 1)
- INS (insulin)
- INS2
- INSR (insulin receptor)
- IRS1 (insulin receptor substrate 1)
- LDLR (low density lipoprotein receptor)
- MET (MET proto-oncogene, receptor tyrosine kinase)
- MMP8 (matrix metallopeptidase 8)
- MMP9 (matrix metallopeptidase 9)
- PIK3C2A (phosphatidylinositol-4-phosphate 3-kinase catalytic subunit type 2 alpha)
- PRKCZ (protein kinase C zeta)
- RPS27A (ribosomal protein S27a)
- SHC1 (SHC adaptor protein 1)
- TIMP2 (TIMP metallopeptidase inhibitor 2)

Study: PMC7693799
